positive regulation of positive chemotaxis
Dictyostelium discoideum, Gene Ontology annotations

Any process that activates or increases the frequency, rate or extent of the directed movement of a motile cell or organism towards a higher concentration in a concentration gradient of a specific chemical.

Identifier: GO:0050927
Synonyms: up regulation of positive chemotaxis; up-regulation of positive chemotaxis; upregulation of positive chemotaxis
Parent terms: is a positive regulation of chemotaxis; is a regulation of positive chemotaxis
Regulates: positively regulates positive chemotaxis
Child terms with annotated genes: positive regulation of positive chemotaxis to cAMP (7)
Aspect: biological process
Evidence codes: IMP mutant phenotype

Genes annotated directly (1):
- rasG (Ras GTPase): involved in, IMP PMID:10725225

Further genes annotated to more specific terms (7):
- rapC (Ras GTPase)
- DDB_G0292036 (hypothetical protein)
- calA (hypothetical protein)
- regA (cAMP phosphodiesterase)
- rasC (Ras GTPase)
- dhkC (HisK family protein kinase)
- rdeA (Hpt domain-containing protein)
